# central nervous system myelin formation

Organism: Xenopus tropicalis
Source: Gene Ontology annotations
Aspect: biological process
Evidence codes: IEA electronic annotation

The process in which the wraps of cell membrane that constitute myelin are laid down around an axon by an oligodendrocyte in the central nervous system.

Genes annotated directly (1):
- tenm4 (teneurin transmembrane protein 4): acts upstream of or within, IEA

Identifier: GO:0032289
Synonyms: central nervous system myelin sheath formation; myelin formation in central nervous system
Parent terms: is a myelin assembly; part of central nervous system myelination
